Organism: Homo sapiens
Source: GTRD 20.06 (part 4 of 7)
Method: at least one ChIP-seq meta-cluster of the factor in the promoter, -1000 to +100 bp from the transcription start site

Bound genes, continued:
DCAF11, MIDN, ENSG00000237848, ENSG00000141979, ARMCX2, HSD11B2, ROBO1, RASSF8, DNM1L, AGO4, TOR1AIP2, LACTB2, ITPR1, PAQR9-AS1, COPS4, LPAR6, ACBD5, TLE1-DT, UBE2F-SCLY, HMCN1, RPS4Y1, ME2, ENSG00000270919, ENSG00000245910, RNF214,
SNW1, AC090970.2, AC113167.1, NDUFAF1, ENSG00000260031, VPS45, CR2, STAG3L5P, ENSG00000240875, ENSG00000261419, AL355310.1, SRD5A2, DHRS1, PPDPFL, ENSG00000279821, ENSG00000267048, SETD3, DDX47, ENSG00000244560, ATP6V0E2, KANK2, HTR4, USHBP1, ATL2, RN7SKP114,
POLR2H, SLC35B2, SH3BP1, SP6, ENSG00000229122, ENSG00000215447, ENSG00000225806, AP000763.4, RNF182, ITGA10, NEGR1, LINC01056, PACSIN1, SNORA71E, RPS19BP1, PPIL4, SMARCE1, AC106028.5, DISP1, RPL31P52, EXOSC3, HERC3, SPMAP2L, ENSG00000230899, NR2C1,
DPP3, CNTNAP2, AL392046.1, DRAXIN, RCCD1, CCNI2, NEK10, TMEM59L, PCBP1-AS1, PIGS, ATP2B1-AS1, LMBRD2, SPCS2, DEDD2, CDR2-DT, LMO7-AS1, RUSF1, GUF1, SMAD4, RAP2B, ZNF566-AS1, LMAN1, AK2, TMED10, ENSG00000277830,
AC026471.3, AL158211.4, ULBP2, ENSG00000236431, LRRC8D, RPL19P6, EEF2, BX255925.1, LIME1, ETV5, AC009126.1, ARL8A, CDK5RAP3, UCHL5, PKDCC, METTL25, NPHP4, ENSG00000235084, TRIP11, NFIB, EIF2B1, AP001172.2, NRXN3, LRP5, ACOT8,
ATR, FAR2, NDUFV3, DPP4, ENSG00000264668, RND3, PTEN, VAMP2, SLC25A45, CLN6, SRD5A1, C9orf40, ENSG00000279009, PLAAT5, AC022211.3, GRPEL1, NTF4, ENSG00000255663, ENSG00000274855, ENSG00000235811, PTTG1IP, TMEM158, NPHP3-ACAD11, INTS5, SEMA4D,
CFAP20DC, TADA2B, STAG3L4, SOWAHD, CTC1, ENSG00000163602, SCAND1, SPINT1-AS1, AC063965.1, PRELID3BP5, ATRNL1, PMVK, PRDM4, AL357078.1, ZMIZ2, OSCAR, APLP1, TTC28, ZNF8-ERVK3-1, AURKA, AL590133.1, TMEM209, APOE, CEP131, RPS29,
AC011466.1, FAM131A, ENSG00000223935, NFE2, GTSE1, DUSP16, MAPK12, AARS2, PTPN12, UBE2L5, SFMBT1, ENSG00000245156, BOLA3-DT, POLR1B, SNORD46, SLC25A42, ENSG00000272195, COPS8-DT, RAB12, RN7SL738P, SOAT1, ENSG00000261427, CIC, NDUFS1, VDR,
TPM1, MMS22L, ITPR3, HEY1, UBE2W, COA7, ABCG1, ENSG00000246596, PCAT19, ENSG00000267416, RABGEF1, AC090198.1, Z82243.1, CCDC150, RTN4IP1, LCT-AS1, LOC124904048, LINC01775, AC245140.2, TBILA, ENSG00000227946, OPRL1, MAN1A1, RN7SL81P, SMARCC1,
VAPB, MSI1, ATRX, GOLGA5, SNORA17A, SNORA68, TIMM17B, ENSG00000226944, THOC3, RPL13AP20, ZNF12, MIR6745, SLC9A2, DDX10, AOC2, ADGRG3, UBE2E1, ACTR3C, SCD, ARPP21-AS1, KDM4B, REEP2, AP001107.2, AC091045.1, GDPD1,
SNHG21, C22orf46P, EML4, POU2F3, RPL21P81, AL133551.1, ENSG00000227110, RNU7-113P, DIAPH2-AS1, TMEM42, B2M, NAA60, KCNJ2, ASB13, NHERF2, SNRPD1, ECI2, ENSG00000203321, SUMF2, NOD2, ENSG00000257718, ATP6V1D, ENSG00000260018, PKD1L2, SMARCC2,
LOC102723834, ENSG00000275406, ENSG00000226314, SNORD63B, AC010325.2, EPHB6, PRSS51, GTF3C3, LINC00937, ENSG00000260475, LOC101927344, LRRTM4, ENSG00000148362, RPL37A-DT, PCSK9, CIMAP1A, WDR97, TIRAP, TBC1D23, DDIT4L, ERCC6L2-AS1, ZNF514, LIAS, YRDC, FGFR1,
ENSG00000243766, BCL6B, TPRA1, MYBL1, SRSF4, TANGO2, LOC101927993, BRF2, UQCRC1, MALT1, RASGEF1A, ANXA11, LPGAT1, ENSG00000249334, MIR3939, OR51K1P, HCG20, ENSG00000273433, LRAT, ENSG00000228801, IL17RB, CPNE7, ENSG00000267532, SPPL3, PDE6B,
AC093249.2, ENSG00000280160, ENSG00000236255, RNASEH2A, INPP4B, BSPRY, LOC124903031, TMEM245, TMEM198, DNAJA4-DT, ENTPD6, SERGEF, RTL5, ATP13A4, NOAZFP, IL17RC, CDKN1B, AMIGO2, ISY1, AC015674.1, RASSF2, IFT80, CDYL2, LINC00698, LINC03015,
STAT2, MYO18A, AC087721.1, NFATC1, AC009560.1, TPI1, CDT1, ZNF776, EIF4ENIF1, ENSG00000231304, LHFPL6, ENSG00000271741, LOC124900305, SNORD96A, IPO5, ADAM32, PPIAP52, HIPK4, LIF-AS2, PTP4A2, FAM193A, TRIQK, PUDP, AC104564.3, ZKSCAN2,
GTF2B, ADCY6-DT, MCEE, IL23R, PRRT1, UNC79, URB2, FAM53A, SRRM3, AC092171.4, PDHB, SLC37A1, RPL37A, NPIPB12, C11orf96, GTF3C4, MT-TL2, RN7SL333P, ENSG00000236269, SPTSSA, ANKH, MARK3, LINC00327, LOC105370941, RRAGC,
KCNJ10, GHR, CCDC71L, NLRP1, ENSG00000279066, ENSG00000265888, SRD5A3-AS1, AC005606.1, GALNT12, MIR5585, FLAD1, STK40, ENSG00000248924, NREPP1, GDF15, ENSG00000280387, MIR3661, CXCR4, AL445685.1, GPR161, SSBP4, ENSG00000234678, BMI1, MID1IP1, ENSG00000249209,
AC027601.3, CYBC1, FCHO1, FLII, ENSG00000270149, MORN5, BCL2L11, C6orf52, ANAPC2, ZNF766, INPP4A, MT-TG, SPICP4, FBXW7, TTC32, ENSG00000273677, ENSG00000268400, ENSG00000272677, ST13P12, TRIM25, ARHGEF39, ZDHHC7, LIN7B, GCNA, GOLM1,
TUBG2, SLC30A1, ENSG00000229127, LOC105369728, TAX1BP3, DEGS1, CLK1, POLD3, ESR1, COG2, GALNT7-DT, SH3PXD2B, THRAP3, ZNF638, ARL14EP, CCDC116, PSKH1, SLC6A17, IGDCC4, HDAC11-AS1, NGLY1, AC010761.1, KBTBD11-OT1, CFAP161, ZNF670,
CNN2P10, AC099811.5, RALA, ZNF646, MAPRE2, PSMC2, PNN-AS1, LINC01134, C1orf56, ZNF772, AC104506.1, COMMD10, TBC1D32, ENSG00000214425, MIGA2, RAC2, MAPK6-DT, SPICE1, PABIR1, ZFP69B, LOC101928893, BRINP3-DT, CENPN, MT-ND1, BNIPL,
PCBP4, PIF1, B3GLCT, PRSS8, ZFP2, ENSG00000253217, MRPS15, ZNF582-DT, CASKIN2, PAPOLA, RASGRP1, E2F8, APP, PGAM1, FUNDC1, ANAPC1, SSR2, TMEM231, CYP4F36P, RSU1, RBMY2JP, FAM161A, ENSG00000280357, ENSG00000255995, ATG16L2,
RPS27L, RN7SL181P, ENSG00000253771, AC104532.2, ENSG00000231310, ZNF175, EDRF1-AS1, ENSG00000279273, SNAI3, SNORD35B, BTBD18, TXNIP, ZNF148, MT-ND4, MGAT4A, NPC2, NUTM1, FMNL1, IDI1, RASEF, STX3, TOM1, POMT2, AP001157.1, MAPK4,
SPATA24, STX5-DT, AL158835.2, RUSF1-DT, TOR1A, PGS1, EML3, SFSWAP, POLR2J4, GALM, PREX1, ADNP-AS1, LSMEM2, LINS1, ARIH1, AC012557.1, FABP5P3, ETF1, COQ3, HDHD5, CDR2, SNORD59A, SNORD84, ENSG00000278050, H2BC5,
ZNF573, GAL3ST1, CCDC175, ENSG00000253917, AL023881.1, R3HCC1, XPNPEP3, ZNF513, GPRC5B, H3P20, RPS3A, AC108449.3, ZNF594, CD55, FAM47E, RSF1, SNX24, INIP, ALG14, ADGRV1, CFAP92, HNRNPA0, GATA3-AS1, DPCD, LINC00632,
MLH1, ENSG00000258072, CERK, SRSF6, ENSG00000280734, AL078581.2, PLK1, TRIM13, ZRANB2-DT, SPTLC1, VOPP1, ENSG00000265451, TMEM67, KLHL25P1, GLCCI1, ENSG00000144785, TRMT5, ARID4A, ENSG00000259191, NAMPT, YPEL4, PRAME, MT-TA, AC120498.9, MTMR12,
HOXC9, ENSG00000232912, AC114489.1, AC010326.3, AL355075.4, PLCXD1, SLC12A5-AS1, STX12, ENSG00000255883, ENSG00000274949, SRSF3, IDH1, CTR9, CCNA2, FBXW9, MNX1, ENSG00000243280, LOC124904613, NAA50P2, ZNF43, ORC5, PSMA4, RWDD2B, ENSG00000249092, ASPNAT,
GABPB1, KRT8, AC022447.5, AL035701.1, RNF13, LOC124905134, LOC124904974, C5orf24, IL18R1, TEX38, ENSG00000261884, ENSG00000249996, ENSG00000257800, PPP1R14B, LOC730098, ZBTB34, HMGCS1, RHOV, NRARP, STRIP2, RNU6ATAC, U3, CCNE1, PTOV1-AS1, AL359710.1,
ZFAND3-DT, MIEN1, MTIF2, NASP, PPP2R5A, ZNF546, LOC389199, DTYMK, ACTR1B, TRIM7, DUSP8, KLK1, KATNB1, UNC5B, AC026979.1, TJP3, AC137590.2, UBE2Q2P13, PTPN23-DT, ENSG00000228393, TENM4-AS1, MYCBP2, SMIM9, ACCS, AC017104.1,
H1-10, IGF1R, ENSG00000228917, THAP4, LTBP1, KLF11, PRCC, FBXO6, CHD7, ENSG00000261604, NLN, PTGES3, ENSG00000277129, AC026803.1, TCAF1, ENSG00000227495, ENSG00000260081, JCAD, DCP2, AC137590.1, AL109741.3, L3HYPDH, DCTN5, KNSTRN, PSMD6,
TRAF3, OSBPL5, ENSG00000280367, SLC39A3, UBA52, ENSG00000224727, NEDD4, AKAP11, RIC1, ZDHHC15, FABP3, AC010761.5, CKB, ZNF792, CFAP61, MFN2, RNA5SP145, WNK3, TAF12, SEMA4C, KYNU, NKX1-2, MIR193A, HTD2, SMYD3,
CDHR5, ATXN7, CMPK2, KDM4A, AC242426.2, SNORA24, RDH13, AC130324.3, ZRANB3, PNPLA2, IGHV3-66, NAB2, RAD51AP2, PIGO-AS1, ZNF414, ISG20, AC004233.1, AC010632.1, LOC102724159, RPP21, LPAR5, ENSG00000224418, ACSF3, AL031600.3, NDN,
IFIT3, HSD17B7, B3GALNT1, SRGAP2, RIN1, CASP7, ALKBH4, SDC2, RGS1, RPP14, LCP1, HMGN5, CCNB3, AL929472.3, ESAM, SLC25A3, CREB3L2, NHLRC2, IFRD1, TTBK1, NUP43, E4F1, SH3BP5, BUB3, GNAO1,
ZNF892, KLHL8, ENSG00000253455, PCBD1, HSPA9, BCL2L2-PABPN1, CRYBG1, AMN, LOC105376892, GBA1LP, NISCH, ENSG00000279584, TMEM260, TTC9-DT, AC012676.1, DNAAF11, LINC01902, CCNL1, AC107909.2, Z99943.1, AC022211.1, VAMP3, IQGAP2-AS1, ENSG00000279259, ENSG00000269139,
CDHR2, WNK2, AC004803.1, ZNF213, FAXDC2, TAPBPL, AL391069.3, RAB3B, HAUS7, CREB5, BAG5, ETFDH, ENSG00000259843, DECR1, H3C10, RPUSD3, ENSG00000225914, TM2D3, EGR3, TECPR2, TRIM2, RN7SKP287, MIR638, AC121338.1, ETNK1,
TMED4, SEPTIN7P13, TEDC2, GOLGB1, ZNF426-DT, ENSG00000266673, MAGEA4, CPVL, SDHA, ENSG00000225975, ENSG00000255400, CCPG1, RABL6, AKAP2, NR1D2, ENSG00000224550, ANKRD16, CCDC69, TRIM6, ARHGDIA, ZNF593, DDX46, PFKM, AC008763.1, ARL2,
LINC02482, POGLUT2, RBM27, A1BG-AS1, OCRL, C1orf50, KBTBD6-DT, MPHOSPH6, CHMP5, AP000786.1, SLC25A37, DSTYK, ENSG00000249947, PNMA8A, ENSG00000279656, ENSG00000260908, SPOP, NT5DC3, POLR2C, TMCC1-DT, GCN1, SCAMP5, LSM8, PSMD5, RNF157,
NUCLEOLIN, FAM151B, TSPAN5, POU6F1, GTF2A1, DMRTA1, TBCK, MIR1258, RIT1, COL4A3, EP300-AS1, ZNF627, LINC01694, ANKRD40CL, PHLDA1-AS1, AL133445.2, PHF6, PATJ, SEL1L, TNFRSF14, HIST2H2AA3, COL18A1, NOC4L, ENSG00000271991, APEX2,
AC008760.2, USP51, C17orf113, CLPB, LOC124906209, NKAPP1, MAGEB2, TMEM109-DT, DNMT3A, RAB4B, AC128709.1, AP001469.2, SPRYD7, ZNF45, IL13RA1, RASSF8-AS1, ODAD4, TSLIG3B, ZNF511-PRAP1, ENSG00000280316, RRP1B, RASSF1, ENSG00000258592, ENSG00000267268, RRP8,
TOMM20, EPM2A-DT, TUT1, GLE1, DNAJC9-AS1, FCRL5, SLFNL1-AS1, JAG2, LATS2, ARL5B, SCHLAP1, WDR74, SVEP1, SOBP, SS18L2, CCNP, ALAD, TMPRSS3, LOC124906892, ATXN7L1, EPC2, NHP2, LMNB1, NOLC1, CPEB1,
DESI2, RBAK-RBAKDN, ATG2A, CFAP91, ENSG00000226856, ILF2, AC114928.1, UQCC1, AREL1, ENSG00000258568, TFCP2, ENSG00000214900, DNAI1, CAMK2N2, STARD5, AL020996.1, TSR3, SEC14L5, LINC03100, ZBTB37, AL357314.1, RITA1, ZMAT2, CCDC88C-DT, SPG11,
AP000808.1, SMARCA4, RPF2, DDX54, COA6-AS1, Z82244.2, ATF6, LINC02166, PGGT1B, PPP1R35-AS1, ETFA, SEZ6L2, GPC4, ULBP1, GGTA1, LPP, PSMA2, AL132989.1, ENSG00000283430, U47924.2, DHRS13, IFT70B, FLJ33534, EIF4E, CMPK1,
ENSG00000250432, NUDT21, FLNA, UMODL1, MIR6747, JARID2-AS1, AL445248.1, IFFO2, RAET1K, SLC66A3, AC100835.1, ENSG00000283084, TOMM40, TSKU, SNORA57, ENSG00000244153, PPP1R18, C14orf93, ITGA9-AS1, ZFAND2A-DT, RNA5SP155, RPL7L1, NSDHL, TARDBP, OXA1L-DT,
UNC119B, ADAMTS7P4, HDIP1, MCM3AP-AS1, FNDC3A, AL353708.3, CDK16, FENDRR, ENSG00000279539, AC004477.2, TNFRSF12A, AASDHPPT, AC069287.2, ENSG00000260101, ENSG00000223725, ENSG00000279791, GDI1, ABCD4, HSPA12A-AS1, CLMB, KIF20A, ALDOA, CALHM2, DENND4A, RNU7-27P,
PDCD11, AC108142.1, GPR89P, NCBP2-AS1, FMNL1-AS1, RPSAP58, STAG2, NUF2, SLC47A1P1, RARB, PHETA1, ZNF354A, DCXR-DT, POLR2G, ZNF814, TCN2, PIGK, APH1A, H4C12, ZNF133, CA5BP1, DMAC2, HECTD3, ZFAND6, FPGT-TNNI3K,
DCT, SEC22C, LANCL2, NADK, DLST, AL450992.1, AC008894.1, EXT1, ENSG00000253133, AC017100.1, GAB3, KLF16, TFDP2, MIR6757, TMEM74B, BRAT1, MIR5685, NDUFA12, LINC02987, RAB33B-AS1, ZNHIT3, NPR1, FBH1, ABCA17P, SDAD1,
BRIP1, RPS12P29, GPR156, ENSG00000271380, DIO3, FLVCR1-DT, CCDC18, RNU1-5P, PPARGC1B, PKD2, LRPPRC, ENSG00000249557, FAM43A, KCTD19, ZDHHC13, AC046130.2, DAD1, RNU1-125P, ZBTB12, HSPB8, CHTOP, ZNF439, SREBF2, RPS12P31, LOC100132280,
AL158832.1, PCSK5, SAMD5, FGFBP3, ACY1, ENSG00000273189, PARVB, PAK2, CMTM6, AC243571.2, ZNF699, SAP130, FAM219B, COL4A1, HOXD8, AP000350.5, FBXO3, TMEM51-AS1, UQCC6, ENSG00000250061, ETFBKMT, AP003119.3, RN7SKP15, THNSL2, PIAS1,
CHIT1, LINC01699, PIM1, NIN, STXBP5, AC006511.4, PTPN1, CHRM3-AS2, ARFGEF2, DHTKD1, ZNF460, ALDH2, PAQR8, SAMD4B, IGF2BP3, ENSG00000237978, ENSG00000257390, MAGED1, GOLT1B, SEC61B, EXOSC2, SENP2, PTPRH, DHX8, PDF,
RPTOR, ENSG00000278487, KDM1B, SLC1A5, ZNF532, ENSG00000224032, RNASEH1-DT, TMEM38B, SACM1L, RNF152, PCSK4, WDR62, PPP1R13B-DT, TM2D1, AIDA, SH3BP4, ENSG00000283299, CLDN6, RARA, KBTBD3, AC010913.1, ZC3H3, VPS13C, LINC01558, ENSG00000256030,
PDCD6IP, FBXL2, LINC01392, ERG28, KCTD12, CSHL1, AL139099.4, KCNQ1, RAB1A, DLAT, ENSG00000274760, AL354956.1, FOXJ3, SEPTIN10, MIR6728, ERGIC3, KHNYN, GPS2, DENND1C, MIIP, LARGE1, ENSG00000249673, SESN1, INTS9, ENSG00000259984,
ESRRG, PIGV, EFNA2, MFN1, RPP40, H2BC7, LGALS3, ENSG00000251374, LINC02268, ENSG00000169084, MUC1, WNT5A, LEPR, TSC22D2, TIPIN, ENSG00000261717, LOC105372295, KCTD11, AL078645.1, ITCH, SFXN3, ZNF488, ZNF445, ENSG00000259316, RHOBTB2,
ENSG00000267581, PRPF19, MT2A, SPART-AS1, E2F3-IT1, PCYT1A, SMPD2, ENSG00000229666, U2AF2, AKAP8, ENSG00000249572, MCM3AP, USP27X, RNFT1, BORCS8, CCDC117, SESN3, AC004542.1, KMT2D, AF129408.1, ZC3HAV1, LINC02008, ENSG00000224647, BDNF-AS, ZNF227,
ENSG00000261416, LOC124900377, AC055811.3, ENSG00000283562, PLEKHO2, BECN1, AC020910.5, UGDH, PHF21A, TRAF2, ATXN7L3, SAMD8, CNST, FLT1, NDUFA7, AC023302.1, LDAH, RPL24, TMEM101, AC027682.6, SNORD14E, NXF1, TNFRSF18, FZD8, ENSG00000279879,
ENSG00000196741, C2orf92, KANSL1-AS1, LRRC46, RSBN1L, NXPE3, POTEF, RPLP2, IGKJ4, TJP1, VHLL, SDHD, FRAS1, HOXD3, EFNA4-EFNA3, LRWD1, MT-TL1, F13B, OR7A10, AC004825.2, LINC00662, KANTR, ZNF521, SLC38A2, CAMK2N1,
VCL, ENSG00000261130, NFIX, PEG3, NACC2, MGMT, ING1, DARS2, AC015726.1, DCAF12, ATP5MF-PTCD1, PABPN1, SHQ1, P3H3, CIMAP3, ZNF384, IDNK, GDPGP1, KANK1, TMEM177, LINC01503, PTCD3, TLR10, ZNF747-DT, TTC23,
TMED7-TICAM2, TMEM258, CCZ1B, AC008840.1, ENSG00000253120, H1-3, GSTZ1, FUZ, LAMTOR3, HIBCH, FSIP1, ZNF623, AC087761.1, ZEB1-AS1, SYNJ1, ATP6V1E1, KDM5D, KCNIP2-AS1, CHPF2, CCDC190, PLA2G6, DAP, DOK2, NOX5, AC015802.1,
ZNF165, TAF2, VRTN, ZCRB1, AC091185.1, AC084018.2, MECR, WNK1, ST20, ALG13, MINCR, MEAF6, GPR173, KIF22, AL645941.3, MT-ND4L, AC048341.2, PLEKHG2, MYCL-AS1, DUOX1, ENSG00000214106, VAV3, CETN3, ENSG00000275359, ENSG00000259687,
PPL, LOC105369167, ARMC7, ENSG00000234350, SNORD32A, ENSG00000254271, AP001372.1, ESAM-AS1, ENSG00000279579, HSF1, ARHGEF17-AS1, AP001625.2, AL137802.2, ENSG00000229692, PRMT9, FBLIM1, ZNF143-AS1, ENSG00000248121, ENSG00000278962, POLR2J2-UPK3BL1, L3MBTL2, ZNF561-AS1, BUD31, PKHD1L1, B4GALT5,
ENSG00000238290, MIR1294, SUPT6H, NFE2L3, ORMDL3, ANK3, DAPK2, ENSG00000232218, AC027682.2, RBM19, AQP3, RAB3GAP2, WBP1, PCMTD2, CMTR2, PON2, NDUFA6-DT, WDR44, CSDE1, LFNG, TAF8, VPS4A, ATXN7L3B, LINC03014, DUSP23,
TSPAN8, MRPL46, NAA30, AP001062.2, TIMM29, SLC2A9, ENSG00000239280, COX7A2L, ARHGAP12, TMEM41B, H4C3, MIR4632, ENSG00000233529, ENSG00000233937, TGFB2, HDHD5-AS1, SNX3, BEX2, AC127496.5, NAALADL2, LINC01587, CDK8P1, PRRC2A, SUMO1, TMCC3,
ENSG00000278986, RNVU1-23, MME, ENSG00000228702, POLR3K, CCDC127, ENSG00000255541, MIR5787, ENSG00000245468, BCKDHB, TRIM9, FUCA2, ENSG00000233313, SPAG1, SNORA63B, PLA2G7, LSM11, AC017002.1, KBTBD4, TMEM203, TNPO2, RTKN2, AC010761.3, ZSWIM3, SINHCAF,
ENSG00000236200, VMA22, PRR11, AL513218.1, PHC3, DDX11L2, SLC40A1, TUFM, TSPAN13, RLIM, CAPN1, AC064801.1, PDAP1, RPL39, EDRF1, NPB, LNX1-AS2, SYNE1-AS1, CKLF, SNORD34, RNA5SP392, BNIP1, FANK1, FAABTP, CASP1,
AL157888.1, LLGL2, LRRC51, ELOA-AS1, SEC24B-AS1, ZBTB26, SAV1, ENSG00000188002, LINC01446, ENSG00000223669, BTAF1, ENSG00000261420, ENSG00000258086, ST18, SNORD70B, ATXN7L3-AS1, ROSSALIND, AATBC, SMKR1, MRGPRG-AS1, LINC02611, UTP20, RTF2, ARRDC3-AS1, AC008250.2,
KIF26A, GOLGA2, ENO3, SPECC1, NEMP2-DT, QSOX2, KSR2, AHNAK2, RGS14, CD109, HOGA1, B4GALT1-AS1, AC100778.3, EFR3A, ENSG00000278144, SPC25, CCNQ, NIPAL3, POLR3H, TASP1, ITGA4, ENSG00000254483, ENSG00000230555, RNU2-4P, H2BC10,
ZNF618, PYCR3, HSBP1, PITPNM1, PDGFB, NDUFAF8, SBK1, NAGPA-AS1, LRRFIP1, STRN3, SERTAD2, CHKB-CPT1B, LAMC1, ZNF672, TUT4, SCAND3, KLK6, CARS1, PRR14L, KMT5C, ENSG00000256661, TMEM198B, ENSG00000268230, ZNF81, P2RX6,
ENSG00000235058, CD81, ENSG00000159239, FUT2, LZTS1, RNF167, GOLPH3L, PHF5A, HMGCL, ENSG00000266202, ACTR3B, GRIN3B, PHLDB3, DUS2, SLC36A1, KCNK12, GPATCH8, MEF2D, SIK2, SP2, ENSG00000246250, ELMO3, PAK4, PEPD, OGFR,
AL807752.3, NALF2, CAV2, CCDC92B, ENSG00000259498, NDUFA8, PIPOX, TAX1BP1-AS1, DNMT1, PITPNM2, MIR100HG, SNHG1, ENSG00000271576, GABRB3, ZFP36L2, SKIC8, ENSG00000239944, PPME1, GSEC, BAK1, ZNF500, BMP4, LOC124900212, RIOK2, MYO19,
TMEM184C, DPP8, ABCC5, CLCNKB, LINC02958, DZIP3, SLC7A7, MIR25, CDKN2D, ENSG00000260526, SLC39A7, EPDR1, MKS1, OSGEPL1, C19orf44, PSMA6, CATIP-AS1, CCNG2, LINC02361, EP400P1, GIMAP5, AL513211.1, PREB, SMYD2, NRN1,
SNORD73A, ENSG00000133808, DRC10, ENSG00000267282, SLC61A1, ENSG00000277524, AL645939.4, ENSG00000236008, FLI1, WDR5B, SNORD65, PAXIP1-DT, UBE2E2-DT, GNPAT, SLC66A1, ZNF394, LINC02518, ENSG00000279789, CEP63, EXOC7, STYX, ALDH9A1, SLC25A12, ARHGAP8, TTC39B,
RALGAPB, TRIM45, GCLC, ZBTB14, PRODHLP, VPS13B-DT, NGDN, SNORA21, MARCHF10, PRDM2, CSRP2, ZNF516-AS1, SCMH1, PSMD6-AS1, CARD10, BHLHE40-AS1, ITPKB, AC005342.1, PIP5K1A, BTLA, C11orf24, KCTD5, MIR212, ZNF569, ENSG00000249494,
AC008686.1, TMEM191C, RBP1, C1orf220, SECISBP2L, PDCD6, COMMD3, TGFB3, COXFA4L2, ENSG00000184414, PGGHG, RNU4-50P, PFKFB4, GPR176-DT, MBNL1, RHNO1, ENSG00000275630, MRTFA, ENSG00000251026, TUBB6, ZNG1A, CAPNS1, CXorf38, EVA1A, AL512598.1,
HARS2, AC103952.1, FAM227A, NPHP1, ENSG00000273654, CEP20, LOC105371773, C11orf58, CSF1R, CCM2, COL22A1, MIR3166, ENSG00000206145, OTOP2, RPE, PHF19, LOC100507250, ZBTB49, MYL12-AS1, SELENBP1, PBK, AC100778.2, SLC38A10, PAXIP1, AC087239.1,
AC132872.3, ENSG00000267321, DNAJC27-AS1, ARAP1, RNU4-2, UBE3B, CSGALNACT2-DT, MREG, MT-TM, APBA3, EPB41L3, SMG7, ICAM2, LPAR1, DTWD1, GNA15-DT, IRS1, TMEM68, CNGA4, AC124016.2, ATP6V1C1, AC023830.3, LRRN2, SUGP2, PINLYP,
MELK, SLC43A3, SRGAP2B, MTDH, ENSG00000259053, PALM, NKAP, SMPD4, ENSG00000261804, AL021878.2, MTSS2, MBNL1-AS1, AC073263.2, ATP11B, TM9SF4, AC107952.2, KAT6B, KRT8P3, METRN, ASB9, UBAC2-AS1, STRIP1, ENSG00000116957, SNAP29, OSBPL10,
ENSG00000236710, LTB, UBE2Q1, JKAMP, GET3, SMU1, GGH, ENSG00000280571, AP002770.1, ADAM19, ENSG00000280717, KLHL26, MRS2, SDHB, SART3, RN7SL644P, PTGR2, ENSG00000281192, ENSG00000260350, MIR200CHG, SPMIP5, ENSG00000248587, CHCT1, RAB10, ENSG00000268186,
ZNF506, FOXL2NB, MIR6790, WASHC4, MAPK6, LGALS8-AS1, SIDT2, MBD1, THAP7, ENTPD5, AC093677.2, AL450306.1, SERTAD3-AS1, TMEM61, RNF149, ENSG00000259354, NFATC3, MT-CYB, ENSG00000270332, ENSG00000186448, SS18, SLC39A11, GTPBP4, CLDND1-AS1, LOC101929566,
BCCIP, MDH1, AC091133.3, PRMT5-DT, CC2D1B, ARHGAP45, IL6R-AS1, PBDC1, NUP205, NUP85, MDC1, TRMT10A, ENSG00000233730, PPP1R3B, LIN54, STAG1, ELF4, LEKR1, ENSG00000232022, MED1, ENSG00000279114, MIR4289, TIAM1-AS1, ZBBX, SZRD1,
LIN9, ESRP2, LCAT, CDC37, TMEM187, LHX9, IFT43, CASP3P1, TBC1D8B, TOM1L1, RPL31P51, CDC123, UXS1, PRKAA1, ENSG00000242073, CEP97, MIR6077, TUBB3, NQO1-DT, KLHL13, WDR19, FLJ46284, AC125613.1, MAP3K12, SYNE4,
AC025857.2, ZNF808, ATF7, TMEM154, GEMIN4, SNRNP27, AL358933.1, ENSG00000248993, ENSG00000279452, CCDC85B, RELA, ATAT1, IRAK1, BBS7, POLR1A, GATD3, ENSG00000253874, KCTD21-AS1, SYBU, IL5RA, P4HA2, LINC02789, CXXC5, AC084035.1, AL136309.4,
SH3TC1, LINC02150, ENSG00000228043, AL135905.1, SNX12, ANK2, UBASH3A, UAP1L1, ZNF703, DDX5, ZNF234, H2AJ, CARD11, AC010319.3, ENSG00000283251, CCNH, HSD17B11, TRMT1L, TCTN2, NAIF1, AEBP2, ENSG00000266824, PTPRA, POLL, ZNF337-AS1,
FAM222B, GABPB2, GSDME, HCN3, RNF217-AS1, NTN1, NMRK1, AC126175.2, GNB5, ENSG00000245970, IPPK, PBX4, INTS10, MTG2, PELO, ARHGEF19, MIR4484, NDC80, PCMT1, TXNDC17, HADH, GNAS-AS1, ENSG00000267228, ADRA2B, NEFL,
LRSAM1, BCAN-AS2, C5AR2, EIF4A1, FXYD2, BAIAP2, ENSG00000268790, AL645608.1, CDC34, FBXW11, PPP3CB-AS1, LENG8, COG3, MRPL32, PPP1R14A, ENSG00000258665, AL049840.6, MIR4727, THAP9, PIK3R4, CITED4, MSTO1, AC099684.3, AP003068.1, ZNF362,
ZNF555, ALPL, POLE, SNRPB2, USP24, ENSG00000196605, ENSG00000279117, PHF11, MT-TK, POGZ, TMEM120A, ZNF616, ENSG00000254010, ESPN, IMPDH1, KLK13, LINC00635, ENSG00000282682, RNA5SP439, KPNB1, AC121761.2, RWDD1, FKBP5, TRPM4, WWC2-AS2,
ATP2C2, ENSG00000258539, BAHD1, VDAC1, CHST13, CLEC2D, ATPSCKMT, LOC105369558, RPA1, CDCA7, ZSCAN32, ENSG00000213904, LOC115308161, ZNF641, LPCAT1, P4HTM, LOC101928053, LINC02982, TTC31, CFAP119, PGF, ADGRE3, LINC01108, TMEM125, ENSG00000264187,
NDRG2, RAB6A, SLC71A2, ZNF528-AS1, KRT18P67, AL162171.1, CEP57, SPHK2, SWI5, PPM1A, ENSG00000250319, EBAG9, JAK3, POLG2, RAB32, GPAT4, SACK1E, RRAS2, PACRGL, ENSG00000279859, PRIMA1, AL117335.1, PSMB3, RAMP1, MIR6816,
ENSG00000253669, HOXB7, TTC1, PRTG, LINC02265, KCNB1, RHEB, N4BP2L2, TUBA1C, ENSG00000256664, DPY19L4, APOL3, PRR15, PPHLN1, CD22, PKP2, RREB1, MSANTD4, LSM12, HDGFL2, LINC01255, WIPI1, SIM2, HMGN3-AS1, COPS2,
MMADHC, ENSG00000227634, ENSG00000279283, BTN3A2, ENSG00000238058, ZNF416, ENSG00000270024, ALG10B, YPEL3-DT, FANCM, HPCAL4, CHIC2, PTGDS, OTULIN, TRAJ35, MIR6853, ENSG00000224505, AC008897.2, MESD, ANKRD40, EXTL2, EHBP1L1, ENSG00000272562, TGFBR1, TRMT61A,
DLX2, CABP1-DT, NR3C1, ARHGAP19-SLIT1, AL356481.3, CD46, ZNF621, RNA5SP292, PNPLA4, RNF213, PLEKHM1P1, KIF23-AS1, AC006026.3, UBE2Q2P1, TIPRL, CCDC85C, SLC31A1, OFD1, RIMKLB, PEA15, MIR1915, ENSG00000270533, AL590787.1, ENSG00000237499, NME6,
AP2A1, RDH5, APOBEC3D, TRUB1, IL1B, NABP1, NAB1, AC008403.3, IGSF8, MT-TF, POLG, MICU2, SH2B2, MIS18A, TAF1, WSB2, RBAKDN, ENSG00000253234, BCL11A, P3H4, AC112211.1, MPDU1, FUT9, RNF121, EXOSC8,
UNKL-AS1, NUDT15, RNPEP, AC135178.4, ZNF441, HAS3, STX11, LINC01275, ENSG00000267778, NFATC2IP-AS1, IGLV1-47, ENSG00000188365, LINC02048, ENSG00000264300, CDKN2AIP, KRTAP2-3, ENSG00000151327, IGF2BP2, ENSG00000233483, ENSG00000272888, CAMK1G, ENSG00000257379, AC084125.4, ADCY9, CPSF4L,
HES1, TP53BP2, IQCB1, MOSPD3, ZNF317, TLCD3B, ENSG00000248751, TMEM51, LINC01970, GAPDH, LBR, FAAP100, RNA5SP89, LMF1-AS1, GOT1-DT, AC104472.1, TSFM, DICER1-AS1, WHRN, PLEKHA1, ENSG00000261303, LINC02980, ENSG00000279198, PMP22, STAC3,
CPNE8, MLLT3, CAPS, MAD2L1, AARSD1, TEX54, MOB1A, AL513327.1, LOC107984948, NDUFA1, RNVU1-28, ISOC1, AC145285.6, ESCO2, EDC3, MIR3646, UQCR10, CNTRL, ATG10, SNRPFP4, PIK3R3, ERAP1, FNIP2, SH3BP5-AS1, SP3,
S100A13, IGFL4, ZNF845, MYBL2, DHX40, AL138762.1, AKNA, WDR5B-DT, SYCE1, KLHDC3, YTHDF1, PRPF3, ZNF800, PCNX3, ICA1, AC211476.2, PPP5C, ZNF526, COSMOC, AC103591.3, C1D, SULT4A1, PEX10, DYNLT2B, PLPP3,
H1-9P, SYNJ2, URGCP, PHF20, SUMO3, MICALL2, SNORD38A, DRC4, ACTR3, MGME1, ENSG00000227014, UNKL, ENSG00000280671, PGRMC2, SAGE1, ASB7, NDUFB5, ENSG00000257599, RNA5SP340, KCNAB3, RAB5B, ENSG00000243538, ENSG00000267047, BAIAP3, RPLP0,
ENSG00000250282, GLIPR1L1, TPRG1L, FBXO46, CPE, NACC1, GPHN, ENSG00000259357, SNORD83A, AC112220.2, UPF2, ENSG00000243453, UBA7, WNT16, ERFL, DDX3X, ENSG00000255054, MIR570, EFL1, ZNF841, ZNF428, ENSG00000272523, SLC16A9, ENPP4, CHROMR,
SAMHD1, SYDE1, ECHDC2, ENSG00000250031, DDIAS, ZNF606-AS1, FARSA, GMPPA, TFPT, URI1, ENSG00000222460, ENSG00000272657, LOC388282, ZNF502, SMIM36, LINC01891, AC005920.3, LDHC, MINDY4, CIP2A, PIR, ORAI2, ZNF266, SAMD9, CCDC24,
C19orf33, MTCH2, BCORP1, LINC01644, DYNLT3, NEMP2, APBB3, AC011510.1, UCK2, CPOX, ABCC10, C2orf72, ERP44, TSPYL2, SNORA80B, BBC3, C19orf47, SLC26A6, UGT8, RUNX3, AC244021.2, RANGAP1, CD3G, MIR4726, ZEB2-AS1,
MIR5580, HRH1, AKAP9, MIR3972, MIEF1, SRA1, EPHX1, AHSA2P, AC087190.2, THEM5, UBXN7, MIR4492, ENSG00000248878, P2RX5, SMAD7, METTL26, ENKD1, VAMP8, ISL1, MKNK2, AC079801.1, ENSG00000247317, BMP7, DIS3L2, FGGY,
AL162386.2, IGFBP2, DHRS12, CD70, MRPS6, MAP3K10, ARSB, AC008735.1, NIT1, ENSG00000255104, SPHK1, SRSF8CP, ENSG00000226756, SLC5A3, GDF11, DLG1, TOMM5, ENSG00000279692, TAF9B, PIK3CG, YY1, AC008957.2, MRPL47, VEZT, SETBP1,
RIC8B, SCAF8, ROCK1, SFN, NT5DC1, RAI1, UCKL1, BLOC1S4, CEP126, FAM78B, MCTP1, RAD21, SP110, RILP, PEMT, TRMT2B, AC040904.1, CRTC1, EOLA2-DT, ITGA5, CRLS1, LRG1, AC092142.2, SOST, HSPD1,
SOS1, RNF32-DT, MECP2, CAB39, ENSG00000105793, HFM1, NFATC2IP, CLDN5, PPFIBP1, SYNPO, TOMM20L, PCP2, PDE4B, TPD52L2, PTH1R, ENSG00000181741, DPY19L1, BLTP3B-DT, DIO2, ENSG00000254929, KPNA1, ENSG00000273345, MYL11, PDIA5, MIR4733HG,
CHMP3, WBP2, AP1AR, PRTFDC1, TRAM1L1, RANBP6, ENSG00000254067, PRPF40B, ZSCAN31, CRY2, CTSD, NCAPH, MAK16, ZNF276, DEPDC1B, AL139099.1, RSPH14, YME1L1, CUEDC2, ARFGEF1-DT, DLEU2, STEAP4, MARF1, DONSON, RNU6-693P,
ACAD8, RDH14, TEX261, NPAS2, CCNT1, SNAPIN, SNORD5, ENSG00000259349, FKRP, KRT7-AS, SNORD101, ELFN1-AS1, SLC38A4-AS1, ENSG00000270558, ZNF664, COL6A1, HDDC2, ZNF852, SLFNL1, KCNK4-CATSPERZ, AC073575.2, HAUS5, AC092069.1, CYP2S1, ZNF224,
TRAF7, PPP1R11, CCNB1, TMCO1, MECOM, AC098934.4, ENSG00000265342, CWC22, CCDC6, ILKAP, RNU6-759P, ENSG00000238279, AL035071.2, CHEK2, AC008522.1, ENSG00000267303, ENSG00000279453, NAT14, ENSG00000273049, ENSG00000283580, BRI3BPP1, PAICS, PFN4, AL365181.3, MIR4672,
LYNX1, DHX16, CC2D1A, SLC75A1, NDRG4, TIGD2, RALGAPA2, DNAJC8, PRLR, TFIP11, RGS10, MIR200C, METTL21A, RBMXL1, GFM1, TET2, SH3RF2, RCN3, HSP90AA1, UQCRB-AS1, BATF, TMOD1, DHFR2, RNU6-571P, SNHG4,
AC108488.1, FAM184A, PDE4C, TRAK1, ENSG00000115239, VPS18, MIR544B, AC135050.5, FER, PLP2, MIR4999, BBS2, LOC101927434, LOC100419928, GNAI3, ARL6, ENSG00000257830, ENSG00000251396, ENSG00000176933, CD82, NUDT9, ANKRD18B, GIT2, IFT52, ZNF599,
ENSG00000272384, NAA35, MLF1-DT, AC145207.2, PTGR3, VPS37B, QRICH1, NELFA, CCNO, ENSG00000213250, AC093512.1, VPS41, PPP1R3D, ZNF397, POGLUT3, FAUP3, DNM2, AP5Z1, DNAJA1, XPO1, ENSG00000199415, ENSG00000279576, AC090023.2, RNF169, JDP2,
STAM-DT, AC139887.1, BEND7, ACTN1, TMEM184A, SLC25A46, ENSG00000258529, ENSG00000230400, CCDC93, AL353708.1, GKAP1, LOC100419503, FAM20A, RXRA, AL031665.2, NR2F1, ENSG00000256073, ZNRF3, CAB39L, ZNF211, ATP8B4, BCAP29, PALM2, ATG12, PPP1R2,
RNU6-28P, ATOX1, AFAP1L1, FUS, TUSC1, AC018653.3, AL121672.3, SUCLA2, CT66, DOK4, ENSG00000203709, LINC00466, LINC01993, PCNP, CDR2L, WDR89, VAV3-AS1, AP003068.3, CNPY4, TJP2, AC012531.1, TBC1D20, IL1RAP, MRPL1, SNORA3B,
SAR1A, EPB41L2, MAD2L1BP, FAM178B, IL12RB2, ARHGAP32, AFG3L1P, DNAJA2-DT, AC007566.1, LRRC71, TNPO3, FIRRE, ENSG00000261575, MIR3190, SPEN, SMC3, ENSG00000176268, ANKRD37, MYBBP1A, ENSG00000260766, RAB22A, POFUT1, CDK6-AS1, PPP6C, UBTF,
CCDC88C, OLIG2, SATB2, SLC10A4, ALKBH3, AC107993.1, MATCAP2, HINFP, GPRIN2, TACC2, ACTN4, AL034550.1, AC080013.5, PIP4P2, MSRB2, LOC124900224, AFF4, SYNE2, TDRD9, TTI2, CBR1, AC137834.2, GGACT, ZDHHC21, ENSG00000250130,
EIF4EBP2, FAN1, EVA1C, FOXO1, TRIML2, MZB1, MALL, PWWP3B, UGGT2, AC091932.1, CPS1, AC093503.2, SMOX, SERAC1, ABITRAM, ENSG00000186301, PDE9A, ENSG00000268173, LINC01411, VPS37D, NOL9, ENSG00000225173, ENSG00000272933, HINT2, AHRR

Factor: SUPT5H (SPT5 homolog, DSIF elongation factor subunit)
